Organism: Gallus gallus
Source: Gene Ontology annotations
Aspect: biological process
Evidence codes: IEA electronic annotation; ISS sequence or structural similarity

Genes annotated directly (2):
- QKI (QKI, KH domain containing RNA binding): involved in, ISS; IEA
- EPHA4 (EPH receptor A4): involved in, IEA

Further genes annotated to more specific terms (6):
- NR1D1 (nuclear receptor subfamily 1 group D member 1)
- NOTCH1 (notch 1)
- NOG (noggin)
- HES1 (hes family bHLH transcription factor 1)
- CLCF1 (cardiotrophin-like cytokine factor 1)
- BIN1 (bridging integrator 1)

GO term: regulation of astrocyte differentiation
Any process that modulates the frequency, rate or extent of astrocyte differentiation.
Identifier: GO:0048710
Parent terms: is a regulation of glial cell differentiation
Regulates: regulates astrocyte differentiation
Child terms with annotated genes: positive regulation of astrocyte differentiation (4); negative regulation of astrocyte differentiation (2); regulation of astrocyte activation (1)
